Organism: Candida albicans SC5314
Source: Gene Ontology annotations
Aspect: molecular function
Evidence codes: IGI genetic interaction; ISS sequence or structural similarity

Genes annotated directly (1):
- HIS4: enables, IGI with SGD:S000000535 PMID:2163392; ISS PMID:9778800

GO term: phosphoribosyl-AMP cyclohydrolase activity
Catalysis of the reaction: 1-(5-phosphonatoribosyl)-5'-AMP + H2O = 1-(5-phosphoribosyl)-5-[(5-phosphoribosylamino)methylideneamino]imidazole-4-carboxamide.
Identifier: GO:0004635
Parent terms: is a cyclohydrolase activity
